Candidatus Lokiarchaeum sp. GC14_75: curated Gene Ontology annotations
Source: UniProt-GOA
Evidence codes: IGI genetic interaction

DNA-templated transcription termination (biological process, GO:0006353)
- fttA (Transcription termination factor FttA): involved in, IGI with UniProtKB:Q6LZD5 PMID:32857850; involved in, IGI with UniProtKB:Q6LZD5 PMID:34964713
